# negative regulation of mRNA modification

Organism: Bos taurus
Source: Gene Ontology annotations
Aspect: biological process
Evidence codes: IEA electronic annotation

Any process that decreases the rate, frequency, or extent of the covalent alteration of one or more nucleotides within an mRNA molecule to produce an mRNA molecule with a sequence that differs from that coded genetically.

Genes annotated directly (1):
- ADARB2 (adenosine deaminase RNA specific B2 (inactive)): involved in, IEA

Identifier: GO:0090367
Parent terms: is a regulation of mRNA modification; is a negative regulation of mRNA metabolic process
Regulates: negatively regulates mRNA modification
